Set: GOBP_REGULATION_OF_THYMOCYTE_APOPTOTIC_PROCESS
Species: Mus musculus
Database: MSigDB 2026.2.Mm, GO biological process
Description: regulation of thymocyte apoptotic process
Exact source: GO:0070243

Members (17):
Ada, Adam8, Bbc3, Blm, Bmp4, Casp8, Efna1, Hif1a, Jak3, Nfkbid, Ptcra, Rag1, Rorc, Trp53, Vhl, Wnt5a, Zc3h8
